# ACCUUCU

Organism: Mus musculus
Source: miEAA, miRBase Seed family mature

microRNAs (1):
mmu-miR-6901-3p
